limbs/digits/tail phenotype
Mus musculus (genes given as human orthologs), Harmonizome dataset MPO Gene-Phenotype Associations

Link: http://www.informatics.jax.org/searches/Phat.cgi?id=MP:0005371
Set type: phenotype
Association: gene-phenotype associations from phenotyping studies of knockout mice
Measurement: association by various assays depending on phenotype

Genes (649):
ACAN, ACAP3, ACD, ACP5, ACVR1, ADAMTS20, ADAMTS5, ADAMTS6, ADGRF5, AEBP1, AEBP2, AGL, AGPAT2, AGRN, ALDH1A2, ALKBH1, ALX4, AMER1, ANKH, ANKRD13A, ANO6, AP3B1, APAF1, ARCN1, ARSB,
ASCC3, ASPH, ATF2, ATL1, ATN1, ATP7A, AXIN1, AXIN2, B9D1, B9D2, BAG3, BBS5, BCLAF1, BGN, BHLHA9, BLMH, BLOC1S3, BLZF1, BMP2, BMP4, BMP5, BMP7, BMPER, BMPR1A, BMPR1B,
BPNT2, BRCA1, BRCA2, BRWD3, C2CD3, CACNA1S, CACNB1, CASK, CBFB, CBL, CBS, CC2D2A, CCDC134, CCN2, CCN3, CCNF, CD44, CD47, CDKN1C, CDO1, CDX2, CELSR1, CHD7, CHKB, CHPF,
CHST11, CHST14, CHSY1, CHUK, CITED2, CLCN7, CLEC16A, CLEC2D, CNN1, COA5, COL10A1, COL11A1, COL12A1, COL1A1, COL1A2, COL27A1, COL2A1, COL7A1, COL9A1, COMP, CORO1C, CPAP, CPLANE1, CRABP2, CREB3L1,
CREB3L2, CREBBP, CRH, CRIM1, CRKL, CSF1, CSF1R, CSGALNACT1, CSNK2A1, CST5, CTNNB1, CTSK, CYLD, CYP26A1, CYP26B1, CYP27B1, CYP51A1, DACT1, DAD1, DCHS1, DGAT2, DHCR7, DISP1, DKK1, DLG1,
DLL1, DLL3, DLX5, DLX6, DMP1, DMRT2, DNAH11, DNAJC24, DNASE1L2, DOCK7, DOP1B, DOT1L, DPH1, DPY19L3, DRD2, DRG2, DSE, DST, DUSP3, DUSP4, DVL2, DYM, DYNC2H1, DYNC2LI1, EBF2,
EDA, EDAR, EDARADD, EDNRB, EFNB1, EGFR, EGR2, EIF2AK3, EIF3C, ELMOD1, ELOVL4, ELP1, EN1, EPHA1, EPHA2, ERRFI1, ESR1, ESR2, ETV5, EVC, EVC2, EVX2, EXT1, F2R, FAM151B,
FAM20C, FAT4, FBN1, FBN2, FBXW4, FGF10, FGF18, FGF21, FGF23, FGF3, FGF8, FGF9, FGFR1, FGFR2, FGFR3, FH, FIGN, FKBP10, FKBP8, FLNB, FLVCR1, FMN1, FN1, FOS, FOXC1,
FRAS1, FREM1, FREM2, FRS2, FRZB, FSHR, FSTL1, FURIN, FUZ, FZD3, FZD7, G3BP1, GALC, GALNT3, GAS1, GDF11, GDF5, GDF6, GGT1, GHR, GHRHR, GJA1, GLCE, GLG1, GLI2,
GLI3, GNA11, GNAQ, GNAS, GNPAT, GPC3, GPER1, GPR161, GPR87, GREM1, GRHL2, GRHL3, GRIP1, GSC, GUSB, HAND1, HAND2, HAPLN1, HELLS, HES7, HFE, HHAT, HIC1, HIVEP3, HMGA2,
HOXA11, HOXA13, HOXB13, HOXC10, HOXC13, HOXC8, HOXD10, HOXD11, HOXD12, HOXD13, HOXD9, HPS1, HPS5, HS2ST1, HS6ST1, HSPG2, HUS1, IBSP, IDS, IDUA, IFT122, IFT140, IFT172, IFT25, IFT27,
IFT54, IFT57, IFT80, IFT88, IGF2, IGF2BP1, IGF2R, IGFALS, IHH, IL10, IL6ST, INPP4B, INPP5D, INPP5E, INTU, IRAK3, IRF6, IRS1, ITGA10, ITGB1, JAG2, JAK1, JDP2, KAT6A, KAT6B,
KCNJ9, KCTD10, KDF1, KDM2B, KDM7A, KIAA1217, KIF3A, KIF7, KIFAP3, KIT, KITLG, KL, KLF10, KMT2A, KRT10, KRT2, KRT5, KRT76, KRT9, LAMA5, LAMC2, LASP1, LBR, LBX1, LEP,
LEPR, LFNG, LGI4, LIFR, LIMK2, LMBR1, LMNA, LMX1A, LMX1B, LNPK, LRIG1, LRP2, LRP4, LRP5, LRP6, LRRK1, LTA, LTBP1, LYST, MAP1B, MAP3K4, MAP3K7, MAP4K4, MAPKAPK2, MATN3,
MBD4, MC1R, MC3R, MCOLN3, MDFI, MDGA2, MDM2, MDM4, MECOM, MED1, MED31, MEGF8, MEOX2, MESP2, MET, MEX3C, MGAT1, MIA3, MIB2, MINDY1, MIR140, MITF, MKS1, MKX, MMP13,
MMP14, MMP16, MMP9, MSGN1, MSTN, MSX2, MTA1, MTF2, MTHFD1, MTHFR, MTMR2, MXRA7, MYC, MYCN, MYO10, MYO5A, MYSM1, NABP2, NBR1, NCOA6, NDC1, NDFIP1, NFASC, NFXL1, NGFR,
NIPBL, NKX3-2, NLRP3, NOG, NOS3, NOTO, NPPC, NPR2, NPR3, NR6A1, NRARP, NSDHL, NSUN2, NTRK1, NUBP1, OCA2, OCLN, OFD1, OSR1, OSTM1, OTOP3, P2RX7, P4HA1, PA2G4, PALB2,
PAPPA2, PAPSS2, PARD3, PAX1, PAX3, PAX9, PBX1, PC, PCOLCE, PCSK5, PDGFRA, PDPK1, PDS5B, PFN1, PGAP3, PGR, PHEX, PHGDH, PHOSPHO1, PIP4K2B, PITX1, PKD1, PKDCC, PLAGL1, PLCG2,
PLVAP, PLXNB2, POFUT1, POR, PORCN, POSTN, PPP5C, PRDM1, PRDM4, PRG4, PRKD3, PRKG2, PRPSAP2, PRRX1, PSEN1, PSTPIP2, PTCH1, PTH, PTH1R, PTHLH, PTK2, PTK7, PTPN11, PTPN2, PTPN6,
PTPRE, PXDN, QKI, RAB23, RAD18, RAD51D, RAI1, RARA, RBL2, RC3H1, RCAN2, RDH10, RECK, RECQL4, RELA, RELB, RETREG3, RFNG, RGS10, RHOBTB3, RIPK4, RIPPLY2, ROR2, RPGRIP1L, RPL24,
RPL27A, RPL38, RPS19, RPS20, RPS7, RSPO2, RUNX2, RXRA, RYK, RYR1, S1PR1, SALL1, SALL4, SATB2, SC5D, SCRIB, SCX, SDCCAG8, SELENOP, SESTD1, SFN, SFRP2, SH3GL2, SHB, SHH,
SIK3, SIRT1, SKI, SLC13A1, SLC25A21, SLC26A2, SLC30A5, SLC35D1, SLC39A1, SLC39A14, SLC39A2, SLC40A1, SLC5A1, SLX4, SMAD3, SMN1, SMO, SMOC1, SMPD3, SMURF2, SOCS2, SOST, SOX10, SOX11, SOX13,
SOX8, SOX9, SP3, SP6, SP7, SP8, SPRED1, SPRED2, SPRY4, SRC, SSBP3, STARD10, STAT1, STIP1, SUMF1, SURF1, SYK, SYTL1, TACC3, TBC1D32, TBX1, TBX15, TBX2, TBX3, TBX4,
TBX5, TBX6, TBXT, TCEA1, TCF15, TCF4, TCF7, TCF7L1, TCIRG1, TCTN1, TCTN2, TDG, TFAP2A, TFAP2B, TFPI, TGFB2, TGFBR3, TGIF1, THBS1, THBS2, THBS3, THRA, THRB, TMED2, TMEM107,
TMEM231, TMPO, TNF, TNFAIP1, TNFRSF11A, TNFRSF11B, TNFSF11, TNNT3, TP53, TP63, TPO, TRAF4, TRAF6, TRIB3, TRIP11, TRIP13, TRPC3, TTBK2, TTC21B, TTC7A, TULP3, TWIST1, TWSG1, UCHL1, USF2,
VANGL2, VCL, VCP, VDR, VEGFA, VHL, VKORC1, WDPCP, WDR19, WDR35, WNT3, WNT3A, WNT5A, WNT7A, XIAP, XPNPEP1, XRCC2, XYLT1, YIPF1, ZBTB16, ZEB1, ZIC2, ZIC3, ZMPSTE24
